5'-nucleotidase activity
Bos taurus, Gene Ontology annotations

Catalysis of the reaction: a nucleoside 5'-phosphate + H2O = a nucleoside + phosphate.

Identifier: GO:0008253
Synonyms: 5' nucleotidase activity
Parent terms: is a nucleotidase activity
Child terms with annotated genes: 5'-deoxynucleotidase activity (3)
Aspect: molecular function
Evidence codes: EXP inferred from experiment; IBA biological aspect of ancestor; IDA direct assay; IEA electronic annotation; ISS sequence or structural similarity

Genes annotated directly (6):
- ACP3 (acid phosphatase 3): enables, IEA; ISS
- LOC534181 (cytosolic 5'-nucleotidase 3A): enables, IEA; IBA
- NT5C (5', 3'-nucleotidase, cytosolic): enables, IEA; IBA
- NT5C1A (5'-nucleotidase, cytosolic IA): enables, IEA; IBA
- NT5C2 (5'-nucleotidase, cytosolic II): enables, EXP PMID:8031149; IDA PMID:9371705; IEA; ISS (has input 2'-deoxyinosine); 3 more
- NT5E (5'-nucleotidase ecto): enables, IDA (has input adenosine 5'-monophosphate(2-)) PMID:10825541; IDA (has input adenosine 5'-monophosphate(2-)) PMID:8340354; IEA; IBA

Genes annotated directly: enables, IEA (5):
ALPL ENPP3 NT5C1B NT5C3A NT5M

Shown not to apply (1):
- NT5C3B (5'-nucleotidase, cytosolic IIIB): enables, IBA

Further genes annotated to more specific terms (1):
HDDC2
